Gene list: Muscle myosin complex
Species: Homo sapiens
Database: Enrichr library Jensen COMPARTMENTS
Set type: proteins located in a subcellular compartment
Resource: http://compartments.jensenlab.org/

Genes (18):
- MYH2 (myosin heavy chain 2)
- MYL3 (myosin light chain 3)
- MYH8 (myosin heavy chain 8)
- MYH4 (myosin heavy chain 4)
- MYL6B (myosin light chain 6B)
- TTN (titin)
- MYL9 (myosin light chain 9)
- MYH7 (myosin heavy chain 7)
- MYH11 (myosin heavy chain 11)
- MYH13 (myosin heavy chain 13)
- MYH1 (myosin heavy chain 1)
- MYH6 (myosin heavy chain 6)
- MYH3 (myosin heavy chain 3)
- MYL1 (myosin light chain 1)
- MYL11 (myosin light chain 11)
- MYOM1 (myomesin 1)
- MYBPC3 (myosin binding protein C3)
- TRIM32 (tripartite motif containing 32)
